GOBP_VENTRICULAR_CARDIAC_MUSCLE_CELL_DIFFERENTIATION
Homo sapiens, MSigDB 2026.2.Hs, GO biological process

ventricular cardiac muscle cell differentiation

Exact source: GO:0055012

Members (10):
CCNB1, NRG1, FHL2, CDK1, MEF2C, BMP10, PROX1, NKX2-5, NKX2-6, HEY2
